Organism: Homo sapiens
Source: Harmonizome dataset Reactome Pathways
Set type: pathway
Association: protein-pathway associations from curated pathways
Measurement: association by literature curation

Genes (12):
- KCNK9 (potassium two pore domain channel subfamily K member 9)
- KCNK7 (potassium two pore domain channel subfamily K member 7)
- KCNK2 (potassium two pore domain channel subfamily K member 2)
- KCNK6 (potassium two pore domain channel subfamily K member 6)
- KCNK3 (potassium two pore domain channel subfamily K member 3)
- KCNK13 (potassium two pore domain channel subfamily K member 13)
- KCNK18 (potassium two pore domain channel subfamily K member 18)
- KCNK17 (potassium two pore domain channel subfamily K member 17)
- KCNK4 (potassium two pore domain channel subfamily K member 4)
- KCNK10 (potassium two pore domain channel subfamily K member 10)
- KCNK1 (potassium two pore domain channel subfamily K member 1)
- KCNK16 (potassium two pore domain channel subfamily K member 16)

Gene set: Tandem pore domain potassium channels
Link: http://www.reactome.org/PathwayBrowser/#/R-HSA-1296346
